# neuron (part 7 of 8)

Organism: Caenorhabditis elegans
Source: WormBase anatomy annotations
Further genes annotated only to more specific terms: 9911

Major cell type of nervous tissue, specialized for transmission of information in the form of patterns of impulses.

Genes expressed here: enriched, WBPaper00037950; WBPaper00048988; WBPaper00062103, continued:
- dyf-1 (Tetratricopeptide repeat protein 30 homolog)
- dyf-2 (WD repeat-containing protein dyf-2)
- F13H10.9 (uncharacterized protein)
- F14D7.12 (ACB domain-containing protein)
- F25E5.16 (BTB domain-containing protein)
- F26F12.8 (uncharacterized protein)
- F52D10.4 (G-protein coupled receptors family 1 profile domain-containing protein)
- F55H2.5 (Putative transmembrane ascorbate-dependent reductase CYB561 homolog)
- F59F3.6 (Potassium channel tetramerization-type BTB domain-containing protein)
- flp-34 (FMRF-Like Peptide)
- frm-8 (FERM and PDZ domain-containing protein 4)
- frpr-5 (G-protein coupled receptors family 1 profile domain-containing protein;G_PROTEIN_RECEP_F1_2 domain-containing protein)
- gcy-12 (Receptor-type guanylate cyclase gcy-12)
- glb-10 (Globin domain-containing protein)
- glb-13 (Globin-related protein glb-13)
- glb-19 (Globin domain-containing protein)
- glb-24 (Globin domain-containing protein)
- glr-3 (Glutamate receptor ionotropic, kainate glr-3)
- gnrr-4 (G-protein coupled receptors family 1 profile domain-containing protein)
- hlh-32 (BHLH domain-containing protein)
- ins-14 (INSulin related)
- ins-25 (INSulin related)
- ins-28 (INSulin related)
- K07D4.4 (Neuropeptide-Like Protein)
- K09E9.4 (NET domain-containing protein)
- kcnl-3 (Small conductance calcium-activated potassium channel-like protein 3)
- klp-11 (Kinesin-like protein)
- kvs-1 (BTB domain-containing protein)
- kvs-3 (BTB domain-containing protein)
- lgc-40 (Ligand-Gated ion Channel)
- lgc-50 (Ligand-gated ion channel 50)
- lim-7 (LIM/homeobox protein lim-7)
- M04B2.7 (uncharacterized protein)
- mihp-1 (MIP-1-5)
- nca-2 (Ion transport domain-containing protein)
- nekl-4 (Serine/threonine-protein kinase D1044.8)
- nlp-41 (Neuropeptide-Like Protein)
- nlp-43 (Neuropeptide-Like Protein)
- nlp-46 (Neuropeptide-Like Protein)
- nlp-58 (Neuropeptide-Like Protein)
- nlp-59 (Neuropeptide-Like Protein)
- nlp-70 (uncharacterized protein)
- nlp-76 (Neuropeptide-Like Protein)
- nlp-82 (Neuropeptide-Like Protein)
- nlp-88 (Neuropeptide-Like Protein)
- nssp-1 (DUF725 domain-containing protein)
- nssp-10 (Neuropeptide-Like Protein;Transposase)
- nssp-13 (Neuropeptide-Like Protein)
- nssp-15 (uncharacterized protein)
- nssp-17 (Neuropeptide-Like Protein)
- nssp-19 (Neuropeptide-Like Protein)
- nssp-37 (Neuropeptide-Like Protein)
- nssp-40 (Protein quiver)
- nssp-41 (MS Related Protein)
- nssp-45 (uncharacterized protein)
- nssp-46 (CaeNaCin (Caenorhabditis bacteriocin))
- nssp-52 (Neuropeptide-Like Protein)
- nssp-53 (Neuropeptide-Like Protein)
- nssp-57 (TransThyretin-Related family domain)
- nssp-67 (Neuropeptide-Like Protein)
- nssp-90 (Neuropeptide-Like Protein)
- ntc-1 (Nematocin)
- osm-9 (Ion transport domain-containing protein)
- R01H2.7 (Calsyntenin-1-like)
- R12B2.8 (ORF6)
- rgs-4 (RGS domain-containing protein)
- snt-3 (C2 domain-containing protein)
- srlf-33 (SXP/RAL-2 family protein Ani s 5-like cation-binding domain-containing protein)
- T02D1.4 (G-protein coupled receptors family 1 profile domain-containing protein)
- T10G3.8 (Cyclin-dependent kinase inhibitor)
- talp-3 (TALPid3 (TALPID3) functional homolog)
- tax-2 (Cyclic nucleotide-binding domain-containing protein)
- twk-48 (Potassium channel domain-containing protein)
- twk-7 (TWiK family of potassium channels protein 7)
- uev-2 (UBC core domain-containing protein)
- unc-103 (Cyclic nucleotide-binding domain-containing protein;Potassium voltage-gated channel unc-103)
- unc-63 (Acetylcholine receptor subunit alpha-type unc-63)
- W05E10.5 (GATA zinc finger domain-containing protein 14-like)
- W07A12.8 (DapB_N domain-containing protein)
- xbx-5 (X-BoX promoter element regulated)
- Y102A11A.9 (HALZ domain-containing protein;Lebercilin domain-containing protein)
- Y48G10A.6 (uncharacterized protein)
- ZC443.4 (DUF659 domain-containing protein)
- zig-10 (Ig-like domain-containing protein)
- ZK1320.13 (Purkinje cell protein 4-like protein 1)
- ZK622.5 (Cadherin domain-containing protein)
- ZK652.8 (uncharacterized protein)
- ZK742.6 (uncharacterized protein)
- znf-474 (C2HC/C3H-type domain-containing protein)

Genes expressed here: enriched, WBPaper00037950; WBPaper00042548; WBPaper00062103 (16):
bath-37, C09E7.10, C27A2.8, dhhc-11, F10E9.10, F20D12.7, F20G2.6, F45H10.5, F53F8.6, lips-1, nhr-138, nlp-63, nssp-20, nssp-68, T09A5.14, Y37E11AL.1

Genes expressed here: enriched, WBPaper00042548; WBPaper00048988; WBPaper00062103 (35):
abt-2, dpsm-1, Y15E3A.5, T12A7.2, F15G9.5, R05C11.4, rig-1, flp-26, gfrl-1, flp-28, hot-9, F45D3.2, tir-1, nssp-5, pde-6, AH9.6, F16B3.3, exp-1, K09F6.10, ins-9, mgl-3, nssp-25, F53B1.8, F19C6.3, ZK673.11,
F29B9.12, twk-40, nssp-38, glb-3, pde-3, H01G02.3, F07H5.7, F49F1.14, C46F11.6, hot-1

Genes expressed here: enriched, WBPaper00042548 (129):
spn-4 R10E12.2 mob-2 gtnt-12 eff-1 Y41E3.18 clc-1 rpl-38 gldi-7 acr-8 mesp-1 H20E11.1 T13C5.6 F02D8.4 famk-1 spl-2 R07E3.4 cdh-12 rps-15 tag-281 dnj-20 ubq-2 igcm-3 pals-25 bus-4
W06H8.5 rps-19 C48E7.1 C47A4.7 lin-12 gtnt-2 rps-13 paf-2 C53D5.1 egl-20 F42H10.3 F21A9.2 zyg-11 twk-28 his-74 rhy-1 T07F12.2 sqv-3 tcl-2 hex-3 rpsa-1 gei-8 dab-1 pac-1 wrt-3
rpl-18A pitr-3 F45D3.4 cest-27 Y48E1B.8 E01G4.3 unc-130 F23A7.4 cbp-1 cpg-8 pkhm-2 tyr-6 pes-8 nhr-14 mak-1 rps-14 gex-3 ZK418.7 tbc-12 tol-1 rpl-35A nhr-62 sup-18 mlt-10 ZK355.2
srz-55 Y95B8A.6 F13D12.10 cbd-1 rpl-21 col-143 clec-63 W06H8.6 acy-3 rgl-1 Y42H9AR.5 lec-2 cpg-2 daf-12 nas-7 orai-1 ins-11 rps-12 C02D5.2 rps-28 ZK402.5 puf-7 cth-2 F46C5.1 rps-16
Y57E12AR.1 K09D9.1 D2023.1 Y59H11AR.4 ifg-1 hsp-1 inx-18 prk-1 his-24 sul-1 crb-1 C49G7.10 her-1 Y37E11B.6 K08D12.3 adt-2 vit-5 swt-3 pop-1 egal-1 tag-51 C31C9.7 C07A9.12 cpg-1 gly-20
lron-11 egl-1 bre-5 C02F12.5

Genes expressed here: enriched, WBPaper00042548; WBPaper00062103 (51):
F20A1.2 T05B9.2 dbl-1 C13G3.1 F58H1.5 srxa-12 C18G1.8 lev-1 egl-9 srx-38 C16B8.4 hpo-30 lron-15 F32B4.1 twk-12 kqt-3 Y43F4A.1 lgc-52 C26G2.2 dpf-1 slc-9B.2 Y38H6C.8 F31B12.4 sra-35 lgc-9
sre-43 F13D12.8 K02G10.5 C32A9.1 F56F11.1 Y77E11A.12 srh-180 B0416.3 Y69H2.17 trp-4 ZC13.10 F59B10.2 srt-7 npr-5 nimk-1 Y40B10A.9 srd-28 gnrr-6 T10H9.1 slcr-46.2 sri-2 R08F11.7 srd-51 gadr-6 srd-49
C27A2.7

Genes expressed here: enriched, WBPaper00042548; WBPaper00048988 (5):
hil-3, nssp-24, efn-2, gei-3, tlp-1

Genes expressed here: enriched, WBPaper00048988; WBPaper00062103 (148):
F09B9.5 camt-1 F58F9.1 unc-53 npr-36 dma-1 tmc-1 C15H9.2 del-8 syg-2 F22F7.7 best-23 K01A11.1 clp-9 Y97E10C.1 rilp-1 T05H10.8 F52B10.3 C54G7.1 ckk-1 F59F5.5 nlp-48 C35E7.4 nssp-21 mod-5
nssp-30 unc-36 dyf-6 T28D6.5 Y39G10AR.11 nssp-91 F08G5.3 T19C3.3 H10D18.1 T10B10.4 F54G2.2 kin-36 R02E12.5 nssp-8 E01G6.2 cri-1 ZK813.4 ZK1053.1 lron-6 F26E4.3 gsa-1 K01F9.2 ztf-14 nssp-6 npr-14
T14G8.4 K01A12.3 gcy-15 Y53F4B.51 Y76B12C.9 C44H4.6 T28F3.5 C07A9.9 R13H4.7 F53A2.1 F58B4.6 C54G6.2 ins-5 ocr-3 frpr-13 ncam-1 best-22 C34F6.10 srsx-30 dop-4 cat-2 insc-1 prdm-14 F21D12.3 ceh-12
C54H2.4 mks-3 gab-1 ZK470.1 npr-33 chd-7 pqn-18 nssp-16 twk-39 sra-6 mab-20 crtc-1 T02E1.8 C03A3.1 Y43F8C.3 mig-39 gap-1 glt-4 soem-1 Y105E8A.1 ace-2 K11H12.7 jmjd-3.1 T23F2.2 grk-2
mfb-1 nssp-73 nssp-89 ZC404.15 ZC168.2 C54G6.3 B0198.3 F53C3.5 C04E6.7 F09A5.3 Y55B1BR.6 irk-1 F11C1.4 cdh-1 znf-782 lgc-41 ZK1073.2 R10F2.4 gon-1 C39D10.11 tph-1 rga-9 R07D5.2 bam-2 elt-6
F48C5.2 igcm-2 frpr-8 flp-20 acbp-7 ztf-30 Y47A7.2 F23C8.13 CD4.1 R04E5.9 ddr-1 nlp-67 Y52B11A.4 ZK721.4 C04E7.3 ZK54.3 Y62H9A.13 hot-8 tab-1 cog-1 VM106R.1 rnp-9 asp-9

Genes expressed here: enriched, WBPaper00048988 (73):
- acbp-8 (ACB domain-containing protein)
- C33D9.3 (C2H2-type domain-containing protein)
- cwn-1 (Protein Wnt-1)
- msrp-7 (MS Related Protein)
- slt-1 (Slit homolog 1 protein)
- Y116A8C.3 (DUF19 domain-containing protein)
- lin-42 (PAS domain-containing protein;Period protein homolog lin-42)
- C05A9.2 (Syndecan)
- toca-1 (Transducer of Cdc42-dependent actin assembly protein 1 homolog)
- ceh-45 (Homeobox domain-containing protein)
- F31B12.3 (uncharacterized protein)
- E02H9.6 (XK-related protein)
- let-526 (ARID domain-containing protein)
- pxn-2 (Peroxidasin homolog pxn-2)
- cof-2 (Olfactomedin-like domain-containing protein)
- cwn-2 (Protein Wnt-2)
- lin-39 (Homeobox protein lin-39)
- efhd-1 (EF-hand domain-containing protein)
- zoo-1 (Tight junction protein ZO-1)
- ndnf-1 (Protein NDNF C-terminal domain-containing protein)
- T05F1.8 (Phosphate carrier protein, mitochondrial)
- abhd-14 (AB hydrolase-1 domain-containing protein)
- rpl-11.2 (Large ribosomal subunit protein uL5B)
- arr-1 (Beta-arrestin arr-1)
- mrps-7 (Small ribosomal subunit protein uS7m)
- ceh-16 (Homeobox protein engrailed-like ceh-16)
- dep-1 (Receptor-type tyrosine-protein phosphatase dep-1)
- idpa-3 (Glycine Rich Secreted Protein)
- bli-6 (Nematode cuticle collagen N-terminal domain-containing protein)
- pks-1 (Fatty acid synthase)
- F13E6.1 (D52 family tumor protein)
- mrpl-15 (Large ribosomal subunit protein uL15m)
- far-1 (Fatty-acid and retinol-binding protein 1)
- ncs-2 (Neuronal calcium sensor 2)
- dig-1 (Mesocentin)
- H06I04.6 (CX domain-containing protein)
- lep-5 (ncRNA)
- npr-28 (G-protein coupled receptors family 1 profile domain-containing protein)
- lgc-28 (Acetylcholine receptor-like protein cup-4)
- exc-5 (DH domain-containing protein)
- R09A8.5 (Protein TEX261)
- lgc-25 (Acetylcholine receptor-like protein cup-4)
- elo-8 (Elongation of very long chain fatty acids protein;Very-long-chain 3-oxoacyl-CoA synthase)
- F10C2.3 (Sulfatase domain-containing protein)
- amn-1 (Protein amnionless)
- rpc-25 (DNA-directed RNA polymerase III subunit RPC8)
- inso-1 (BTB domain-containing protein)
- ZK1290.14 (Ovule protein)
- elp-1 (Echinoderm microtubule-associated protein-like elp-1;HELP domain-containing protein)
- pan-1 (P-granule-associated novel protein 1)
- F22F4.4 (uncharacterized protein)
- zip-8 (bZIP transcription factor 8)
- pho-8 (intestinal acid PHOsphatase)
- ZC412.3 (Abnormal cell migration protein 18-like fibronectin type I domain-containing protein;Sushi domain-containing protein)
- pmk-1 (Mitogen-activated protein kinase pmk-1)
- F31A3.3 (uncharacterized protein)
- tbx-2 (T-box protein 2)
- F52G3.1 (BAT2 N-terminal domain-containing protein)
- R06C1.4 (RRM domain-containing protein)
- T04F8.9 (uncharacterized protein)
- arrd-25 (Arrestin C-terminal-like domain-containing protein)
- mab-10 (NAB transcription cofactor mab-10)
- abu-14 (Activated in Blocked Unfolded protein response)
- lgc-23 (Acetylcholine receptor-like protein cup-4)
- klp-3 (Kinesin-like protein;Kinesin-like protein klp-3)
- vab-23 (C4H2-type domain-containing protein)
- kin-29 (Serine/threonine-protein kinase kin-29)
- Y65B4A.2 (Peptidase C1A papain C-terminal domain-containing protein)
- syx-16 (t-SNARE coiled-coil homology domain-containing protein)
- wago-11 (pseudo)
- meic-1 (Gamma-tubulin complex component)
- F26A10.2 (C2H2-type domain-containing protein)
- ztf-11 (Zinc finger protein ztf-11)

Genes expressed here: enriched, WBPaper00062103 (3970):
Y37F4.15, T25C12.7, CD4.15, 21ur-14515, Y20F4.11, B0348.8, C54C6.8, linc-147, T13A10.64, B0495.18, Y51A2D.1, F38B6.24, 21ur-7023, cng-1, R07B1.22, srt-61, Y62H9A.14, 21ur-11829, K03A1.10, 21ur-9178, 21ur-8014, srh-17, 21ur-11280, srx-118, Y38C1BA.5,
F28F9.2, C56E6.10, Y41E3.460, linc-118, DH11.7, K11C4.11, 21ur-12284, 21ur-7848, F55F1.9, 21ur-8369, srh-255, srh-200, C05G5.10, K02A2.5, 21ur-8972, C40H5.13, ZK897.4, VC5.12, 21ur-1760, 21ur-7339, 21ur-2775, Y45F10B.9, T21D9.3, C54A12.7, T22C8.1,
F59D12.11, 21ur-6018, str-181, T05C7.9, K01F9.7, Y73B3A.26, K10G6.10, del-9, Y38E10A.9, C04C11.5, nhr-117, npr-9, C26G2.6, C29H12.10, T24A6.7, 21ur-208, str-79, C31H2.5, T23C6.6, srx-129, F11A6.14, Y110A2AL.20, C40H5.14, Y105C5B.3, srw-136,
21ur-6369, Y6G8.16, 21ur-12327, Y43D4A.162, T26H10.10, 21ur-62, K01D12.19, T14B4.18, K08A8.21, F49E10.14, 21ur-9624, hil-1, srz-105, Y73B6BL.276, srx-108, 21ur-13216, anr-4, srx-50, che-1, 21ur-5514, K10D6.12, 21ur-7293, F21D5.9, 21ur-9051, F12A10.11,
21ur-5844, 21ur-820, Y68A4A.10, str-230, glb-16, 21ur-8804, F01E11.15, 21ur-8353, F57B7.12, nssp-2, K10D3.9, Y37F4.11, 21ur-2384, F49C5.14, 21ur-1004, K11C4.6, F29C4.4, C52A11.3, srh-233, glb-21, R11D1.2, pnc-2, srh-18, C44E12.6, 21ur-12424,
srh-281, F47G4.12, 21ur-7725, Y105C5B.1414, F59A2.7, srz-18, srb-5, snt-2, K01G5.12, 21ur-699, nhr-285, srw-33, srw-82, F12D9.9, Y38F2AL.9, Y43F8B.27, 21ur-1867, F59B8.5, C06A6.7, 21ur-2193, T04C9.13, srh-99, Y39A3CL.10, R03D7.12, C03H5.4,
ZK616.1, F13H6.27, srh-148, sra-26, K10D6.16, C29A12.18, F35C5.4, Y49G5B.6, 21ur-6808, srd-70, Y39G8C.5, anr-7, F54H12.4, ZC190.5, srz-28, sru-26, srz-70, F46A9.12, 21ur-6649, ZK380.2, 21ur-7099, F01E11.11, 21ur-511, gtnt-17, srj-26,
VC5.13, 21ur-11118, rpi-2, 21ur-3119, srx-9, str-229, W04D12.2, 21ur-15267, C08E8.6, T06E8.5, C42D8.9, sru-23, srb-13, clec-182, cpg-19, R160.6, sre-54, srh-147, R03D7.15, srh-122, C11G10.8, F46B3.23, 21ur-13394, alh-2, srh-185,
C15A11.10, 21ur-5154, F14F3.8, F55C10.11, irld-63, C55A1.9, H03A11.10, R153.8, C37C3.16, Y54G2A.59, F14H3.14, srh-30, T23E1.6, nhr-196, F09D5.2, H34C03.20, 21ur-8758, C41G6.16, linc-50, srx-137, Y42A5A.9, T25C12.6, 21ur-9465, 21ur-6908, srsx-14,
21ur-10246, srw-141, 21ur-4908, C54D2.6, F28E10.9, T24E12.12, R02D5.19, R13D11.4, T28B11.17, H16O14.77, 21ur-14733, T06H11.10, srm-4, fbxa-37, srh-235, sru-16, 21ur-12789, str-48, M01G12.5, 21ur-9121, dmsr-11, W03G11.8, Y6E2A.5, 21ur-7705, W10C4.1,
F29F11.12, H21P03.7, K08A8.24, 21ur-3719, C52E4.13, srg-6, 21ur-7042, K05F1.1, T15B12.1, W01B11.1, mrp-2, 21ur-3485, F26D11.14, fbxb-114, ZK813.8, C01B7.12, F45H11.10, Y22D7AL.3, Y27F2A.11, 21ur-2900, ZK1236.9, 21ur-13848, 21ur-5938, Y75B7AL.8, W05H9.3,
F09G2.13, srh-56, F52C6.14, F59A6.3, frpr-19, F53F4.23, C34D1.6, srv-14, 21ur-9939, Y80E2A.1, srw-65, F53B1.11, C01C4.4, linc-141, abu-2, sru-18, C31H2.8, 21ur-9045, sri-77, 21ur-7340, T12B3.7, 21ur-4372, irld-40, C03F11.4, F37H8.6,
21ur-7645, pitr-4, srh-79, 21ur-4239, Y54E2A.5, spi-2, F31E8.11, K05F1.13, 21ur-6215, H14N18.4, srx-62, pgp-8, srxa-1, C05B10.14, C43F9.16, sre-12, F59B1.6, srv-16, R05H5.7, 21ur-1764, str-173, K07F5.21, Y9D1A.2, C16E9.24, 21ur-13310,
21ur-13480, M03F8.10, K08A8.25, gtnt-11, 21ur-11844, srb-12, C34B4.15, clec-239, 21ur-5099, 21ur-9079, sri-16, sru-36, srd-44, Y43H11AL.7, R173.7, 21ur-469, F26F12.19, T05E12.9, H30A04.8, C02C6.7, T13H10.13, col-148, 21ur-1374, R186.12, F13D11.22,
F55A4.11, F09E10.6, srab-7, 21ur-3517, R05C11.2, C26B2.15, srj-11, 21ur-6508, C35A5.13, F21A3.9, ilc-17.1, sru-6, C24H12.2, F09G2.12, T10H4.13, str-200, K03D3.2, srg-5, irld-49, nep-26, 21ur-1204, srh-47, linc-144, 21ur-2733, D1022.12,
fbxb-70, F31E8.20, M05B5.3, srb-19, 21ur-4869, C06H2.9, 21ur-10720, str-40, F52D10.12, srx-95, str-9, sri-43, C16E9.29, tbc-17, srh-49, ZK994.7, sra-13, med-2, try-5, C06E2.2, F32D1.8, F21A3.4, F53A9.12, C34B4.9, 21ur-14790,
T06F4.19, Y43F4A.6, F16D3.8, 21ur-955, 21ur-9718, sre-21, 21ur-12441, 21ur-2658, 21ur-804, linc-25, C56G2.17, C34E7.8, 21ur-14595, 21ur-13915, srh-298, T13H10.8, 21ur-8678, srh-85, 21ur-10713, F59B10.7, K01A6.4, lgc-29, srg-15, 21ur-9018, dbd-11,
srd-67, T04C12.23, ZC123.5, C11D2.3, bgnt-1.5, 21ur-13845, F01E11.12, R166.7, ZK381.56, linc-113, pals-3, 21ur-1231, 21ur-13378, 21ur-75, srx-18, K11G9.8, mir-4806, B0507.15, srh-51, npr-30, T04C12.28, srd-43, srh-23, 21ur-10478, 21ur-4983,
H39E23.2, 21ur-4430, 21ur-3194, srn-1, T24E12.6, srg-38, K06G5.5, C50C3.15, srz-56, F36H1.17, C56E10.3, Y48A6B.18, srm-6, C56E6.7, sru-42, R04F11.27, ceh-8, 21ur-336, 21ur-8702, srz-69, T04B2.7, T26H8.4, gly-18, K11E8.7, C01B7.14,
21ur-9141, F47F2.9, srv-32, srh-69, ncs-3, str-232, srh-130, R05G9.1, C15B12.15, srh-167, 21ur-9808, R02D5.11, 21ur-2012, npp-9, R02D5.22, 21ur-4778, C50E3.7, T06A1.9, srg-31, 21ur-12132, F02C9.2, Y51H7C.13, T24H10.11, 21ur-9747, R03E9.9,
str-141, 21ur-8683, M70.13, C51E3.12, Y54G2A.77, K08B5.8, sre-42, Y67D8C.12, C12D8.20, Y67D8C.17, C06A1.11, fbxa-196, glam-3, F14D1.2, oac-42, sri-24, C45H4.18, F31F7.6, C04C11.17, C29A12.15, F42A9.11, F13H6.8, 21ur-1792, F32B5.17, B0507.5,
B0496.18, K08F8.7, 21ur-2843, C48D1.10, E02A10.9, str-57, linc-56, ZK652.14, tmem-138, 21ur-8053, 21ur-14042, 21ur-9565, gcy-3, Y59C2A.2, sre-32, B0495.15, 21ur-6101, T06F4.7, srx-85, 21ur-9503, 21ur-1476, F41E7.15, ZK867.19, xtr-2, srh-113,
F47C8.5, C14F11.26, AH9.9, C03C11.8, sri-63, C02D4.5, 21ur-2511, 21ur-321, T06E4.18, sra-14, C02C6.10, C09G1.2, T04C9.2, srx-130, str-89, srx-43, R160.5, srw-97, C39B10.11, 21ur-477, Y54G2A.38, 21ur-3607, srb-2, srz-44, gcy-34,
srh-92, btbz-2, 21ur-12264, AH10.10, srr-7, F28G4.3, F22E5.11, Y57E12B.6, F48A9.4, 21ur-35, C44B12.6, 21ur-7557, 21ur-1141, 21ur-12197, R02D5.20, F52H2.13, srt-19, Y69A2AR.43, mltn-13, T05C7.4, 21ur-11934, 21ur-13128, linc-150, srw-7, C14F5.11,
F13H6.19, C47E8.9, srz-10, srw-87, W05E10.15, 21ur-15363, srx-2, K02D10.3, ZK652.15, F38B6.13, srh-5, Y57G11A.225, ZK121.2, K10C2.2, srv-26, C53B7.12, rabr-2, srh-231, 21ur-11374, T23F11.12, F38E9.7, C04A2.14, K04D7.16, F08G5.14, F25H10.2,
C09B7.5, srw-42, 21ur-281, T04D3.9, sra-27, C26E6.13, C15B12.9, F29F11.21, C48A7.13, grl-12, T28B11.11, sri-57, ZK180.12, C04E6.12, srbc-83, 21ur-7712, 21ur-7917, 21ur-360, str-138, F08G5.19, aqp-5, ZC504.1, F09C12.13, C02F5.15, C33F10.22,
R186.14, 21ur-7658, F43E12.7, srz-12, F36D4.1, F57B1.13, 21ur-4021, Y69A2AR.37, ZC334.17, 21ur-7107, K03E5.7, 21ur-5573, dmsr-10, 21ur-8233, srz-16, 21ur-2570, 21ur-9962, srsx-33, ZK795.8, ser-1, 21ur-13001, K02E2.14, C30F12.8, C08F1.8, C05G5.5,
str-114, ZK1086.2, str-93, F16B4.2, 21ur-6629, T25B6.9, Y18D10A.2, C48D1.9, R08B4.9, 21ur-12432, mir-356.2, Y38H6A.5, W01H2.8, 21ur-5939, K03A1.8, Y48B6A.10, srh-245, 21ur-2784, 21ur-12144, K09E9.8, F37C12.14, ZK380.4, F26G1.15, T01A4.8, Y32F6A.7,
W01H2.5, F32G8.2, 21ur-11296, F43D2.9, F09C6.16, 21ur-6593, F43B10.5, 21ur-15201, 21ur-6686, tsp-6, Y32G9A.15, 21ur-11218, 21ur-3106, clc-27, srx-66, F49C5.3, F56A12.5, Y43F8B.10, aptf-4, 21ur-9814, srab-22, 21ur-14910, F01E11.14, med-1, mltn-6,
B0281.6, sri-28, 21ur-6771, T13G4.7, srw-90, K08A8.18, 21ur-6233, Y67D8C.21, R07D5.4, 21ur-2127, srz-43, Y39A3A.4, 21ur-4819, F12A10.12, C05B10.21, Y46E12A.11, F54E2.5, nas-10, sri-15, srw-113, B0350.74, M02D8.7, 21ur-3285, R05G6.19, rfip-1,
21ur-6986, C35D6.13, T26E4.2, 21ur-10646, F12D9.8, Y51A2D.29, 21ur-4276, T20B5.4, F36D1.8, srg-11, 21ur-10023, Y44A6D.5, 21ur-8963, D2024.10, srh-16, srg-21, C47D2.5, B0034.15, 21ur-13292, mir-8189, anr-16, F52B10.22, Y51H7BR.7, T01C1.8, F38B6.14,
srbc-48, K07A3.5, M04G7.5, 21ur-123, srz-20, str-222, 21ur-915, irld-19, R02D5.21, srsx-10, gst-24, Y53H1A.7, ZC15.3, F42G10.4, Y55F3BL.6, C30A5.16, 21ur-2766, 21ur-11088, 21ur-409, 21ur-14320, ZC15.10, Y39A1A.30, Y116A8C.25, dct-10, sra-33,
tyr-3, D2023.11, M04G7.4, srh-40, F47F2.8, srz-29, 21ur-7060, srh-44, sri-40, 21ur-4031, F59A7.14, srh-252, C06E4.6, C18D1.20, anr-23, C06E4.16, H01G02.6, C43F9.14, srz-19, ZK381.44, K08B5.3, 21ur-758, sru-2, ZK1025.13, srw-130,
21ur-9961, srz-63, F07C3.15, F10G8.12, B0507.4, nlp-56, 21ur-782, ZK112.4, sri-20, 21ur-7615, linc-22, R04F11.26, 21ur-401, F55G7.3, 21ur-15696, K10D6.13, C05B10.20, irld-38, 21ur-2262, srt-50, sra-21, T06A1.8, str-199, Y110A7A.24, F31E3.8,
21ur-5943, F42A6.11, srh-186, srz-67, C18B12.12, gpa-8, rpl-42, srb-3, ZC190.2, srd-42, T13H10.6, srh-179, C55A1.11, C25A11.9, srab-3, R08B4.7, linc-27, F41H8.1, C01F4.9, F13H6.13, Y71G10AR.5, K06C4.25, B0491.10, T05C7.8, T25B6.3,
K01A2.13, srg-22, 21ur-13220, C41G11.8, srv-3, F22B3.8, Y38F1A.4, F34D6.10, grd-9, Y46E12BL.9, linc-81, Y102E9.6, ZC506.6, str-164, nhr-252, 21ur-10848, linc-106, sdz-20, T14G10.9, Y15E3A.13, sri-27, F57G12.8, T28B11.18, K04D7.15, srh-206,
F33C8.9, F22B3.21, str-260, Y70C5A.2, srw-19, B0350.75, 21ur-5284, AH9.1, C17F4.3, M195.5, srbc-41, srh-61, 21ur-14006, srx-77, pax-2, 21ur-6006, D1065.7, 21ur-5229, F12D9.11, ZK353.4, C48A7.11, srh-173, linc-115, Y57G11C.1135, Y73B6BL.14,
ntr-1, 21ur-12286, F52G3.6, Y54F10AM.13, str-103, lin-31, sru-24, gcy-14, ZC123.9, 21ur-2732, B0507.1, 21ur-12603, R02D5.24, ZC196.9, 21ur-542, srlf-14, srw-6, ptr-9, F53B7.11, C56G2.21, 21ur-11178, frpr-2, linc-31, linc-142, 21ur-8160,
M03A8.6, T28C12.12, str-83, ZK1053.7, semi-1, C55F2.3, K02A11.6, B0034.10, srh-11, 21ur-13017, Y71G12B.37, F28F9.10, M70.11, 21ur-3647, 21ur-10300, sre-6, mir-90, col-105, C54H2.6, K02F2.10, C18D1.11, 21ur-5114, F38H4.12, F19G12.2, ZK525.4,
21ur-8054, 21ur-9136, F46G11.19, sru-29, R07B1.5, Y39G8C.2, clc-24, C18H2.7, F12F3.7, ZK867.14, Y54G9A.13, R13A5.15, 21ur-12135, srx-51, srab-20, nssp-32, F57C7.10, 21ur-6563, T07F12.6, D1022.14, F47C8.6, ZK470.14, K07C10.3, srz-38, srg-48,
21ur-7625, 21ur-7094, mir-8192, 21ur-2912, K09E9.10, 21ur-9509, F20C5.5, C29E6.13, srd-48, 21ur-111, srd-10, str-198, W01H2.2, B0244.15, T27E7.4, R12B2.3, odr-7, 21ur-1363, srg-47, F46F2.5, T25B6.1, 21ur-14787, 21ur-2136, 21ur-3052, C27H6.12,
F49D11.3, srsx-29, 21ur-1023, linc-30, 21ur-9571, T25D10.9, C18A3.18, F13A2.9, R05F9.7, C02C6.13, F52F12.15, srg-1, srh-204, srab-11, K02B9.10, oac-24, srg-40, srx-73, F46G11.12, 21ur-13886, linc-166, M03F4.11, 21ur-7855, C34D10.4, srw-98,
srx-48, F38B7.10, Y42A5A.12, srh-128, fbxa-147, srh-72, T15D6.11, F08B1.8, 21ur-15302, sri-10, 21ur-4082, R02F11.10, C13C12.4, srsx-7, C36B7.1, gur-3, wee-1.1, 21ur-7914, C09B9.83, srh-74, R04F11.14, C44H4.10, gcy-36, linc-137, F10E9.22,
ZK813.5, nlp-79, C17H11.5, str-2, lgc-36, F07B10.4, 21ur-6677, molo-1, 21ur-15005, F56H9.8, F10E9.15, ZK1055.2, C50E3.9, srx-134, str-3, F27E5.8, K09D9.14, 21ur-7572, 21ur-10359, H03E18.4, gasr-8, R04F11.9, F18E2.9, srsx-8, lgc-33,
W03G11.14, F54E4.16, srx-135, ZC247.1, W02B8.12, K10D6.9, C31B8.1, T25B6.8, R04F11.10, srh-7, mir-268, Y58A7A.10, K11G9.7, srx-89, C18B2.2, nhr-192, C16B8.8, C34D1.10, F45E6.7, F38E11.6, K10G4.10, F48A11.10, R04F11.25, T03F6.7, srw-89,
srh-208, F13H6.26, K09F6.13, ZK563.11, nhr-100, rabr-3, srw-11, F10G8.11, T06D10.5, K06A1.9, nhr-158, C26B9.6, 21ur-5213, B0198.10, degl-1, Y105E8A.43, affl-1, C03G5.14, M01G12.2, 21ur-5653, T21B10.11, 21ur-6044, T20B6.2, egl-6, Y23H5A.10,
anr-40, cnd-1, Y15E3A.3, srh-83, Y34B4A.10, sra-1, srbc-50, srab-1, fbxa-46, srw-91, kvs-5, irld-45, H32C10.95, mir-8193, F57H12.5, Y9C9A.13, ZK816.6, M57.3, 21ur-1675, K10C3.8, R07C12.3, F54E4.15, ceh-89, K09C4.7, Y69H2.21,
K01A6.14, sru-1, 21ur-7565, C10C6.12, str-252, sre-19, F01E11.9, T02E9.17, 21ur-10218, R03E9.6, F39C12.5, D2092.15, F40H3.15, C01F4.6, 21ur-14159, C41G11.18, Y44A6C.4, C03E10.3, H05G16.3, K08A8.9, F59D12.8, F42D1.12, srt-13, 21ur-11648, C08D8.1,
K05G3.2, sra-3, F41D3.9, C54A12.8, K12H4.11, F59D12.9, F26D11.18, 21ur-7941, Y39E4B.13, 21ur-7155, 21ur-5789, C54D10.20, srz-23, W05H12.4, str-170, ZK867.15, 21ur-4423, Y43F8C.17, clec-232, oac-40, srt-54, Y73B6BL.270, pqn-10, F01E11.10, 21ur-14665,
T10B10.11, C14E2.3, str-254, C16E9.7, T21D9.6, 21ur-3125, W09D12.5, sri-54, 21ur-15150, srw-108, F54G2.4, F48G7.13, 21ur-14664, srg-10, ZK180.16, srh-178, jac-1, irld-15, 21ur-12815, lgc-18, nhr-93, 21ur-13456, Y54G2A.68, 21ur-8059, nhr-185,
C31H2.13, C06E4.19, F55C12.8, oac-26, srx-29, srh-32, C24F3.7, arrd-28, C02D4.10, ZK757.10, F16H9.6, srsx-21, F11H8.7, linc-10, 21ur-12571, B0273.111, srx-82, F44E5.10, clec-135, C05B10.19, T20F10.9, F25F2.5, Y106G6E.7, Y62H9A.1, F13H6.18,
F35B12.16, twk-4, Y62H9A.9, F54F11.1, B0222.15, ZC395.11, 21ur-2632, anr-35, F08G5.13, VC5.17, npax-1, 21ur-10784, Y8A9A.4, srh-39, ins-16, C26E6.15, F55C12.18, C09D8.9, srh-211, irld-28, 21ur-9016, F41F3.10, C25A8.9, K01A12.7, C14F11.10,
Y92H12A.2, 21ur-15101, irld-37, 21ur-15279, 21ur-14738, egas-3, 21ur-4385, irld-25, vps-50, srh-45, 21ur-4843, 21ur-15129, sri-42, F26A10.28, F15G9.2, F40F8.14, mir-34, F13H6.20, C26G2.9, F36G3.3, srw-99, str-227, C03B1.1, srbc-82, F32A6.10,
srt-26, sri-12, T04C9.11, Y39A3CL.9, scl-10, 21ur-13956, 21ur-3465, srh-183, ZK525.7, C04D8.4, 21ur-14918, clec-176, C11D2.98, linc-153, F11C7.6, 21ur-9438, Y75B8A.34, 21ur-2114, 21ur-13121, tsp-5, Y43D4A.4, F02D8.9, 21ur-8147, T24D3.4, Y47D3A.34,
T28B11.7, F27D9.9, F29A7.3, anr-45, F32A6.7, C01G6.13, 21ur-15344, B0350.79, linc-134, Y57G11C.56, F02D10.2, C08D8.7, sdz-26, irld-23, C05C8.10, 21ur-8379, F14H12.16, C48C5.5, str-12, F56E3.16, str-94, 21ur-7361, T28A11.20, C04H4.5, C46E10.2,
srbc-59, R02F11.9, str-168, Y47G6A.13, 21ur-2816, C01C4.2, 21ur-505, srh-67, 21ur-4179, T28B11.4, R05G6.20, lgc-8, T25D10.11, T09D3.8, W06H8.14, H01G02.7, 21ur-13652, W06A7.12, sre-46, nhr-166, Y22F5A.9, M163.7, M04D8.5, C29A12.14, 21ur-7167,
srz-11, 21ur-2346, C18H7.12, sre-55, 21ur-3410, T02E9.23, lgc-13, C13A2.3, D1022.15, 21ur-4955, 21ur-5081, C18B2.7, acr-6, ehn-3, fbxa-137, T27E7.5, T24D11.7, mir-87, str-160, srxa-15, C45G9.15, 21ur-3476, F55E10.4, K05D4.9, F55F3.5,
irld-47, srz-71, srh-97, C35D10.19, lgc-7, srb-6, F37A8.7, srg-62, str-169, 21ur-15365, 21ur-13806, srg-32, ceh-28, T08G5.1, irld-21, 21ur-3209, srh-125, ins-32, nhr-276, nssp-14, srv-34, 21ur-7585, gcy-17, R02D5.12, 21ur-1677,
F56A12.10, 21ur-3864, F13D11.13, Y39B6A.7, 21ur-11969, C05E4.15, sre-26, C25A6.1, T04C10.3, srh-10, 21ur-13469, W01H2.7, 21ur-11625, Y40H4A.3, R05G6.5, K04D7.14, C54E10.3, D2092.13, 21ur-9568, sri-73, Y106G6D.10, F56F3.14, C17H11.6, 21ur-7257, srx-80,
Y49E10.25, Y39A1A.27, 21ur-10360, K02B9.3, R04B3.6, T28C12.8, C17D12.17, srbc-66, C27D11.3, str-187, F34H10.1, irld-17, T11F9.27, 21ur-13346, C16E9.28, str-211, F38B6.23, Y7A5A.13, ZK353.11, F32B6.14, hmr-1, 21ur-11978, F07C3.3, F14F11.3, F53A2.11,
21ur-8679, F29F11.20, K09F5.8, F52B5.10, C12D8.21, srw-63, 21ur-7541, F23A7.5, VC5.8, F15A2.14, ZK418.11, 2RSSE.8, str-4, F26A10.22, srh-243, 21ur-1390, 21ur-10862, Y41D4A.7, 21ur-1581, 21ur-6813, srj-18, Y32H12A.1, srt-27, C31H2.6, nlp-16,
F22B3.17, C01F4.8, srh-24, C29A12.6, W10C8.10, 21ur-9709, C40H5.15, 21ur-2269, srh-46, srj-27, F48F5.7, F41H10.2, Y54G2A.40, 21ur-4779, dac-1, 21ur-11845, K09E2.2, T23G4.2, 21ur-14902, F11A6.10, K11H12.14, B0546.5, 21ur-9572, K10D6.22, srh-102,
F28C1.12, H30A04.11, cbn-1, C30G4.2, gcy-5, srz-78, srz-96, str-151, clec-193, C16E9.20, F38B7.11, F57B1.1, ZC21.16, 21ur-7268, H35N03.2, 21ur-5324, C09D8.12, F41G3.5, F30A10.16, linc-159, str-244, W05B10.6, Y39A1A.2, Y43F4A.4, mca-3,
srh-15, F28F9.15, C10F3.9, F59G1.10, sre-37, B0350.67, str-231, 21ur-13021, mir-8202, C02F4.11, srb-1, R04B3.7, 21ur-4516, 21ur-3707, K10D6.21, C34C12.12, srh-52, F47B8.10, 21ur-9844, nhr-254, 21ur-10463, F10E9.16, 21ur-7660, sra-37, 21ur-1078

Identifier: WBbt:0003679
Parent terms: is a Cell; part of nervous system
Child terms with annotated genes: lateral ganglion right neuron (5088); lateral ganglion left neuron (5092); interneuron (9551); GABAergic neuron (3216); retrovesicular ganglion neuron (2519); motor neuron (6222); pharyngeal neuron (4512); preanal ganglion neuron (2248); sensory neuron (11440); dopaminergic neuron (2354); head neuron (8982); somatic neuron (8047); tail neuron (4345); ciliated neuron (9344); AUA (525); CAN (672); glutamatergic neuron (1147); serotonergic neuron (4185); cholinergic neuron (5027)
